Organism: Homo sapiens
Source: DIANA-TarBase v9 (part 1 of 3)

Targets supported by CLASH (1):
- BABAM1 (BRISC and BRCA1 A complex member 1)

Targets supported by CLASH, Chimeric fragments, HITS-CLIP, PAR-CLIP (1):
TUBA1B

Targets supported by CLASH, HITS-CLIP (1):
TM9SF1

Targets supported by CLASH, HITS-CLIP, Microarrays, PAR-CLIP (1):
- PTGR3 (prostaglandin reductase 3)

Targets supported by CLASH, PAR-CLIP (1):
SNX8

Targets supported by Chimeric fragments (7):
MT-CYB MTNAP1 NOL7 RTL6 ST3GAL6 ZNF146 ZNF182

Targets supported by Chimeric fragments, HITS-CLIP (3):
- FEM1C (fem-1 homolog C)
- HLTF (helicase like transcription factor)
- MTCH1 (mitochondrial carrier 1)

Targets supported by Chimeric fragments, HITS-CLIP, Microarrays (1):
- GEMIN5 (gem nuclear organelle associated protein 5)

Targets supported by Chimeric fragments, HITS-CLIP, Microarrays, PAR-CLIP (3):
TGIF2 TSLIG3A AGO1

Targets supported by Chimeric fragments, HITS-CLIP, Microarrays, PAR-CLIP, qCLASH (1):
IER3IP1

Targets supported by Chimeric fragments, HITS-CLIP, PAR-CLIP (21):
ANKRD17, ATF7IP, CPEB3, EN2, ERLIN1, F2RL1, HACD3, HELZ, LARP1, NAPG, RBM39, RPS14, SBNO1, SH3BP4, SNTB2, TARDBP, TEF, TMEM170A, YLPM1, ZCCHC3, ZRANB1

Targets supported by Chimeric fragments, HITS-CLIP, PAR-CLIP, RNA-Seq (1):
ZHX1

Targets supported by Chimeric fragments, HITS-CLIP, PAR-CLIP, qCLASH (1):
- AGO2 (argonaute RISC catalytic component 2)

Targets supported by Chimeric fragments, Microarrays, PAR-CLIP (2):
KLHL15, RNF38

Targets supported by Chimeric fragments, PAR-CLIP (5):
KLHL27, ATP13A3, SNRK, SPOP, MDM2

Targets supported by HITS-CLIP (2842):
A2M AACS AAMP AASS ABAT ABCA10 ABCA6 ABCB1 ABCB7 ABCB9 ABCC4 ABCC5 ABCD2 ABCD4 ABCE1 ABHD10 ABHD13 ABHD14A ABHD14A-ACY1 ABHD16A ABLIM3 AC132217.2 ACAA2 ACAP2 ACAT2
ACBD6 ACCS ACER2 ACER3 ACHE ACO1 ACP1 ACRBP ACSBG1 ACSL1 ACSL6 ACTA1 ACTA2 ACTL6A ACTL6B ACTN2 ACTR10 ACTR1A ACTR3 ACTRT3 ACVR2A ACYP2 ADA2 ADAM17 ADAM22
ADAMTS1 ADAMTS12 ADAMTS16 ADAMTS19 ADAMTS9 ADAMTSL3 ADAT1 ADCK1 ADCY2 ADCYAP1 ADCYAP1R1 ADGRA1 ADGRA3 ADGRB1 ADGRB2 ADGRD1 ADGRG1 ADGRL2 ADGRL3 ADH1B ADH6 ADI1 ADK ADPRH ADRA2A
ADSS2 AFDN AFP AGK AGL AGPAT4 AGT AGTPBP1 AGTRAP AHCYL1 AHCYL2 AHI1 AHSG AIFM1 AIFM2 AIG1 AK5 AK6 AKAP5 AKIP1 AKT1 ALDH2 ALDH4A1 ALDH6A1 ALDOB
ALG12 ALG9 ALKBH6 ALMS1 AMACR AMER2 AMIGO2 AMIGO3 AMN1 AMOT AMPH ANAPC4 ANAPC7 ANGPTL2 ANGPTL4 ANK1 ANK2 ANK3 ANKH ANKHD1 ANKLE2 ANKRD13A ANKRD29 ANKRD34B ANKRD36
ANKRD36C ANKRD6 ANKRD65 ANKS1B ANO3 ANO4 ANOS1 ANP32B ANTXR2 ANXA1 ANXA6 AOX1 AP1G2 AP1M1 AP1S2 AP2A2 AP3S1 AP4B1 AP5M1 AP5S1 APBA1 APBB1 APBB2 APBB3 APC2
APLP1 APMAP APOB APOO APPBP2 APPL1 AQP1 AQP4 ARAP1 ARAP2 ARFIP1 ARGLU1 ARHGAP11A-SCG5 ARHGAP18 ARHGAP20 ARHGAP21 ARHGAP26 ARHGAP28 ARHGAP29 ARHGEF1 ARHGEF10L ARHGEF17 ARID4B ARID5A ARID5B
ARL4A ARL6IP5 ARMC2 ARMC6 ARMCX3 ARMCX5 ARNT ARPC1B ARRDC4 ARSD ARSJ ART3 ARVCF ASAP1 ASAP2 ASB13 ASB14 ASB3 ASB5 ASB7 ASDURF ASH2L ASPNAT ASPRV1 ASTN1
ASTN2 ASXL3 ATAD1 ATF3 ATG14 ATG2B ATG4C ATMIN ATP11A ATP13A2 ATP2A3 ATP2B2 ATP2B3 ATP5F1E ATP5MGL ATP6AP1 ATP6V0A1 ATP6V0C ATP6V0D1 ATP6V0E1 ATP7A ATP8A1 ATP9A ATPSCKMT ATRNL1
ATXN10 ATXN7 AUH AURKAIP1 AVPI1 AXIN1 B3GALNT2 B4GALT2 BACH2 BAG5 BAMBI BAZ1A BBS1 BBS4 BCAN BCAR3 BCAS1 BCAS4 BCL10 BCL11B BCL2A1 BCL2L2 BCL6 BCLAF3 BCR
BDKRB2 BEND3 BEX2 BICC1 BICDL1 BIN1 BIRC3 BIVM BIVM-ERCC5 BLOC1S5-TXNDC5 BLTP3B BMF BMP2K BMP7 BMPER BMS1 BNIP3 BOD1L1 BORCS5 BRAF BRD10 BRINP3 BRK1 BRPF1 BSDC1
BSN BTAF1 BTBD3 BTG1 BTG3 C19orf12 C1orf116 C1orf50 C1orf56 C1QB C1QC C1QL3 C21orf91 C22orf39 C2CD2L C3orf70 C3orf80 C4orf46 C6orf132 C6orf62 C8orf44-SGK3 C8orf76 C8orf82 CAB39L CABYR
CACNB1 CACNB4 CADM2 CADM4 CALHM2 CAMK1D CAMK2N1 CAMK4 CAMKV CAPRIN2 CARD19 CARMIL1 CARNMT1 CARNS1 CASD1 CAST CASTOR2 CAVIN3 CBLB CBLC CBLN4 CBR4 CBX1 CCBE1 CCDC112
CCDC142 CCDC186 CCDC28A CCDC61 CCDC80 CCDC85A CCDC88A CCDC92B CCDC97 CCK CCKBR CCNB1IP1 CCNE2 CCNH CCNI CCNY CCSER1 CCSER2 CCT2 CCT5 CD163 CD200 CD24 CD320 CD99L2
CDAN1 CDC14A CDC27 CDC42BPA CDH1 CDH11 CDH13 CDH2 CDH8 CDK14 CDK17 CDK5RAP2 CDK5RAP3 CDK7 CDK9 CDKN2D CDKN3 CEL CELF4 CELSR1 CEMIP CENATAC CENPB CENPP CENPT
CEP170 CEP290 CEP43 CEP70 CEP83 CEP89 CERCAM CERS1 CES1 CFAP157 CFAP298 CFAP410 CFH CGRRF1 CHCHD6 CHCHD7 CHDH CHERP CHID1 CHL1 CHMP4C CHRAC1 CHRM2 CHRM5 CHRNA2
CHST1 CHST12 CHSY3 CHURC1-FNTB CIBAR1 CINP CIRSR CKLF CKLF-CMTM1 CKMT1B CLASP2 CLCN4 CLDN1 CLINT1 CLIP3 CLMP CLPTM1 CLU CLVS2 CMAS CMC1 CNDP1 CNDP2 CNKSR2 CNOT2
CNOT4 CNOT6L CNOT7 CNR1 CNTF CNTFR CNTN1 CNTN2 CNTN3 CNTN5 CNTNAP4 CNTNAP5 COA5 COG1 COG2 COG3 COG7 COIL COL19A1 COL20A1 COL2A1 COL4A1 COL4A2 COL5A1 COL5A2
COL8A1 COLGALT2 COMMD2 COMMD5 COMT COMTD1 COP1 COPE COPG2 COPS8 COQ6 CORO1A CORO2A COX7A2 COXFA4 CPAP CPLANE1 CPLX2 CPLX3 CPNE6 CPQ CPSF1 CPSF3 CPT1B CRBN
CREB3L1 CREG2 CRELD1 CREM CRY1 CRYL1 CRYM CRYZL1 CSF1R CSF3 CSMD2 CSNK1G1 CSNK2B CSRNP2 CSRNP3 CSRP1 CSRP3 CST1 CST3 CST6 CSTF3 CTBS CTDNEP1 CTDP1 CTDSPL2
CTHRC1 CTIF CTNNA2 CTNNA3 CTNND1 CTNND2 CTPS2 CTSF CUL2 CUL3 CUL5 CUX2 CWC27 CXCL12 CYB561D1 CYBB CYFIP2 CYLD CYP1A1 CYP2R1 CYP46A1 CYRIA CYSLTR2 DAAM1 DAAM2
DALRD3 DARS1 DBI DBT DCAF10 DCAF6 DCHS1 DCLK1 DDX1 DDX10 DDX17 DDX18 DDX19A DDX19B DDX28 DDX31 DDX3Y DDX42 DDX49 DDX50 DDX51 DDX60 DDX60L DEDD2 DENND1B
DENND4A DENND5B DENR DESI2 DFFA DGAT1 DGKB DGKG DGKI DGLUCY DHRS1 DHRS3 DHRS4 DHRS4L2 DHTKD1 DHX29 DHX32 DHX8 DIO2 DIRAS1 DIRAS3 DIS3L DISP2 DISP3 DKK3
DLC1 DLG1 DLG2 DLG3 DLL3 DLX1 DMD DNAAF5 DNAAF9 DNAJA2 DNAJB1 DNAJB11 DNAJB14 DNAJB5 DNAJC1 DNAJC10 DNAJC11 DNAJC13 DNAJC15 DNAJC17 DNAJC2 DNAJC25 DNHD1 DNLZ DNM1
DNMT3B DOCK10 DOCK4 DOCK7 DOCK9 DOK5 DOK6 DOP1A DOP1B DORIP1 DPH7 DPP10 DPYD DPYSL3 DPYSL4 DRD1 DRG2 DSCAM DSCAML1 DTD1 DTD2 DTNA DTNB DTWD2 DTX3
DTX4 DUOX1 DUOX2 DUS4L-BCAP29 DUSP1 DUSP10 DUSP18 DUSP19 DUSP3 DYM DYNC1I2 DYNC2H1 DYNC2I1 DYSF DZIP3 EAF1 ECEL1 ECI2 EDA EDNRB EDRF1 EEF1AKMT2 EFCAB7 EFEMP1 EFL1
EFNA5 EFNB2 EFNB3 EFR3A EGFL7 EGFLAM EGR3 EHF EIF1 EIF2A EIF2AK3 EIF2B1 EIF2B3 EIF2B4 EIF2S3B EIF3CL EIF3H EIF3J EIF3L EIF4A2 EIF4ENIF1 EIF6 ELAC2 ELAPOR1 ELAPOR2
ELAVL3 ELK1 ELMO1 ELP1 ELP6 EMG1 EMILIN1 EML2 EML4 EMP1 ENDOV ENG ENO2 ENOPH1 ENOSF1 ENOX1 ENPP1 ENPP2 ENSG00000124593 ENSG00000125695 ENSG00000131152 ENSG00000173366 ENSG00000203546 ENSG00000214265 ENSG00000241489
ENSG00000248235 ENSG00000248751 ENSG00000250264 ENSG00000250349 ENSG00000250424 ENSG00000254553 ENSG00000255330 ENSG00000255439 ENSG00000255835 ENSG00000256349 ENSG00000256500 ENSG00000256566 ENSG00000257921 ENSG00000258465 ENSG00000258529 ENSG00000258539 ENSG00000258653 ENSG00000258790 ENSG00000258864 ENSG00000259371 ENSG00000259522 ENSG00000259529 ENSG00000260272 ENSG00000260342 ENSG00000260537
ENSG00000261582 ENSG00000261832 ENSG00000261915 ENSG00000262304 ENSG00000264058 ENSG00000264324 ENSG00000266302 ENSG00000267001 ENSG00000267179 ENSG00000267228 ENSG00000267561 ENSG00000268193 ENSG00000268400 ENSG00000268643 ENSG00000269242 ENSG00000269547 ENSG00000269711 ENSG00000271741 ENSG00000272822 ENSG00000272916 ENSG00000273217 ENSG00000273259 ENSG00000273734 ENSG00000276418 ENSG00000280893
ENSG00000281593 ENSG00000281938 ENSG00000282034 ENSG00000282988 ENSG00000283189 ENSG00000283321 ENSG00000283761 ENSG00000283765 ENSG00000283782 ENSG00000284057 ENSG00000284341 ENSG00000284461 ENSG00000284626 ENSG00000284776 ENSG00000284820 ENSG00000284946 ENSG00000285130 ENSG00000285238 ENSG00000285245 ENSG00000285589 ENSG00000285641 ENSG00000285708 ENSG00000285779 ENSG00000285816 ENSG00000285827
ENSG00000285837 ENSG00000285901 ENSG00000285982 ENSG00000285991 ENSG00000286001 ENSG00000286165 ENSG00000286239 ENSG00000287694 ENSG00000287725 ENSG00000288520 ENSG00000288550 ENSG00000288591 ENSG00000288637 ENSG00000288640 ENSG00000288674 ENSG00000288683 ENSG00000288698 ENSG00000288699 ENSG00000288721 ENSG00000288725 ENSG00000289027 ENSG00000289503 ENSG00000289517 ENSG00000289653 ENSG00000289685
ENSG00000289694 ENSG00000289695 ENSG00000289697 ENSG00000289701 ENSG00000289720 ENSG00000289724 ENSG00000289761 ENSG00000289791 ENSG00000290230 ENSG00000290315 ENSG00000290318 ENTPD6 ENTREP1 ENTREP2 EP400 EPB41L1 EPB41L3 EPC2 EPHA3 EPHA7 EPHB2 EPHB4 EPHX3 EPHX4 EPM2AIP1
EPN3 EPOR EPS15 EPS8 ERAP1 ERCC6 ERCC6L2 ERCC8 ERG ERGIC2 ERICH1 ERICH3 ERMN ERMP1 ERO1B ESAM ESCO1 ESR1 ESRRG ETAA1 ETFA ETS2 ETV6 EVL EXOC2
EXOC6 EXOSC5 EXTL2 F8A1 FAABTP FAF1 FAH FAHD1 FAHD2B FAIM FAIM2 FAM114A1 FAM124A FAM131A FAM135B FAM13B FAM149B1 FAM171B FAM174A FAM181A FAM204A FAM219A FAM219B FAM220A FAM229B
FAM241B FAM3C FAM43B FAM8A1 FAT3 FBLL1 FBLN2 FBLN7 FBP1 FBXL15 FBXL17 FBXO11 FBXO31 FBXO38 FBXO42 FBXO46 FBXO9 FBXW9 FCHO2 FDPS FERMT1 FERMT2 FES FEZ1 FGD3
FGF13 FGGY FIG4 FILIP1 FITM1 FKBP7 FLT1 FMN1 FMN2 FMNL2 FMNL3 FMO2 FNDC1 FNIP2 FNTB FOCAD FOLH1 FOLR1 FOXC2 FOXG1 FOXJ3 FOXN2 FOXN3 FOXO1 FOXO3
FOXP1 FOXQ1 FOXRED1 FRMD6 FRMPD3 FRRS1L FRY FSTL1 FSTL3 FSTL4 FTL FUBP3 FUT4 FUT9 FXYD6 FYB1 FYCO1 GABBR2 GABPA GABRA4 GABRE GAD1 GAK GALK2 GALNT10
GALNT14 GALNT16 GALNT17 GALNT18 GALNT4 GALNT6 GALNT9 GAP43 GAR1 GAREM1 GARRE1 GART GAS7 GATA6 GC GCC2 GDAP1L1 GDF1 GEMIN2 GET1 GET1-SH3BGR GFAP GFM1 GFRA2 GGT7
GHITM GJB6 GK5 GLCE GLIS3 GLOD4 GLRA2 GLRB GLRX2 GLS2 GLT1D1 GLT8D2 GLUD1 GLUD2 GMDS GMEB1 GMPPA GMPR2 GMPS GNAI1 GNAO1 GNB4 GNG3 GNG4 GNL1
GNL3 GNPAT GNPDA2 GNPTAB GOLGA6L9 GOLM1 GOLM2 GOLPH3 GORASP2 GP1BB GPATCH11 GPC3 GPC5 GPC6 GPHN GPKOW GPM6A GPM6B GPR146 GPR155 GPR158 GPR22 GPR26 GPR37 GPR85
GPRASP1 GPRC5B GPS1 GPX1 GPX7 GRAMD1A GRAMD2A GRAMD2B GRB10 GREB1 GRHL1 GRIA1 GRIA2 GRIA3 GRIA4 GRID2IP GRIN2A GRIN2C GRK3 GRM4 GRM5 GRM8 GRTP1 GSC GSDME
GSG1L GSKIP GSN GSS GTF2A1 GTF2B GTF2H1 GTF2I GTF3A GTF3C2 GTF3C3 GUCY1A2 GUF1 GYPC GYS1 GZF1 H2AC25 H2AJ H2BC3 H2BC4 H3-5 H3C2 H3C4 H4C16 H6PD
HABP4 HADHB HARS1 HAS2 HAUS7 HBB HBEGF HCCS HCFC2 HCN1 HCN2 HDAC3 HDAC6 HDAC7 HDAC9 HDGFL3 HEATR5A HEATR5B HECA HECTD2 HECW1 HERPUD2 HES1 HEXA HEXIM1
HGF HHATL HHEX HIBCH HIF1A HIP1 HIVEP1 HK2 HLA-DPB1 HMBOX1 HMBS HMCN1 HMGN2 HNF4A HNRNPA1L2 HNRNPA1L3 HNRNPC HNRNPD HNRNPH2 HNRNPM HNRNPUL2 HNRNPUL2-BSCL2 HOMER1 HOMEZ HOOK3
HOPX HOXA5 HOXB4 HOXC10 HOXC13 HPCA HPCAL4 HPS3 HPS5 HPSE HS3ST3B1 HS6ST2 HSCB HSD17B7 HSD3B7 HSDL2 HSPA13 HSPA14 HSPA1L HSPA2 HSPBP1 HSPE1-MOB4 HTATSF1 HTR1A HTR2A
HTRA1 HYAL2 IBTK IDH3G IDI1 IDS IFI44L IFIT2 IFITM10 IFNLR1 IFRD1 IFT172 IFT27 IFT56 IGF1 IGF2 IGF2BP3 IGF2R IGFBP5 IGFBP6 IGSF9B IKBKE IKBKG IL11 IL17RA
IL24 INAFM2 ING2 INHBB INO80B INO80B-WBP1 INPP4A INPP5J INS-IGF2 INSIG2 INTS10 INTS11 INTS12 INTS14 INTS3 INTS6 INTS6L INTS8 INTS9 INVS IP6K3 IPCEF1 IPMK IQCJ-SCHIP1 IRAK3
IRF8 IRS4 IRX5 ISCA2 ISG20 ITCH ITFG1 ITGA1 ITGA2 ITGA2B ITGA7 ITGB1BP1 ITIH5 ITPK1 ITSN1 ITSN2 JAK2 JAKMIP3 JAM3 JAZF1 JMJD6 JOSD2 JTB KALRN KANK1
KANK2 KANSL1L KAZN KBTBD11 KBTBD11-OT1 KBTBD7 KCNA4 KCNAB1 KCNB2 KCNC1 KCNC2 KCND1 KCND2 KCNH8 KCNJ12 KCNJ3 KCNJ9 KCNK1 KCNK10 KCNK12 KCNMA1 KCNMB4 KCNN3 KCNQ3 KCNQ5
KCNS1 KCNS2 KCNT2 KCNV1 KCTD21 KCTD3 KCTD9 KDM3B KDM4C KDM6A KDR KDSR KIAA0232 KIAA0319 KIAA0408 KIAA0513 KIAA0586 KIAA1549L KIAA1586 KIAA1671 KIAA1958 KIF13B KIF16B KIF26B KIF2A
KIF3C KIF5C KIFAP3 KIRREL3 KLF12 KLF9 KLHDC10 KLHDC2 KLHL1 KLHL12 KLHL13 KLHL23 KLHL26 KLK1 KLK2 KLK6 KMT5A KNG1 KPNA3 KRT1 KRT10 KRT222 KSR2 L3MBTL2 LACTB
LAD1 LAMC1 LANCL2 LANCL3 LARP6 LARP7 LASP1 LCLAT1 LDLRAD4 LDLRAP1 LEAP2 LENG8 LEPR LETMD1 LGALS3 LHFPL4 LHX4 LIG3 LIMCH1 LIMD2 LIN7C LINGO2 LMBRD2 LMO4 LMO7
LMOD2 LMOD3 LOC122455342 LOC128031836 LOC128071547 LOC128092246 LOC128092250 LOC128125822 LOC128706666 LONRF2 LOX LOXL4 LPAR2 LPCAT2 LPGAT1 LRATD2 LRCH1 LRFN5 LRP11 LRP12 LRP1B LRP2 LRRC14 LRRC15 LRRC28
LRRC32 LRRC3B LRRC4 LRRC41 LRRC61 LRRC7 LRRC73 LRRK1 LRRK2 LRRN2 LRRTM1 LRRTM2 LSG1 LSM14B LSM3 LSS LTAP1 LTB4R2 LTN1 LTV1 LURAP1L LY86 LYN LYPD6 LYPD6B
LYRM4 LYRM9 MACO1 MAGED2 MAGEE1 MAGEF1 MAGI1 MAGI3 MALT1 MAMDC2 MAML2 MAML3 MAN2A1 MAN2B1 MANEA MAOB MAP1A MAP2 MAP2K4 MAP3K1 MAP3K12 MAP3K4 MAP3K5 MAP3K7CL MAP3K8
MAP4K5 MAP6 MAP6D1 MAPK10 MAPK14 MAPK1IP1L MAPK8IP1 MAPKAPK5 MAPKBP1 MAPT MARCHF1 MARCHF7 MARCKSL1 MARK1 MARK3 MARS2 MARVELD2 MAT1A MATCAP1 MATK MATN2 MATR3 MBLAC2 MBNL3 MCC
MCF2L MCF2L2 MCMBP MDH1 ME3 MECOM MED17 MED27 MED8 MEF2A MEGF10 MEIS2 MET METAP1D METTL25B METTL8 MEX3B MFF MFSD1 MFSD2B MGAT2 MGAT4A MGST3 MIA-RAB4B MIA2
MICAL2 MICU2 MICU3 MID2 MIER3 MIMS2 MINDY2 MINDY3 MIPEP MLH1 MLH3 MLLT3 MLPH MLXIPL MMAA MMP1 MMP16 MMP19 MMP2 MMRN1 MN1 MNS1 MOAP1 MOB3C MOB4
MOCOS MOG MON1A MON2 MOSPD1 MOSPD3 MPC1 MPC2 MPDZ MPND MPPE1 MPST MPZL2 MRAS MRFAP1 MRFAP1L1 MRO MROH7-TTC4 MRPL22 MRPL28 MRPL52 MRPS18A MRPS21 MRPS23 MRPS5
MRS2 MSANTD3 MSANTD3-TMEFF1 MSH3 MSH4 MSH5 MSH5-SAPCD1 MSL2 MSL3 MSRA MT3 MTA3 MTCH2 MTHFD1 MTHFD2L MTIF2 MTM1 MTMR10 MTMR7 MTMR9 MTOR MTRR MTSS1 MTURN MTUS1
MUC6 MVP MXI1 MYCBP MYH10 MYL4 MYLK MYO15B MYO16 MYO1B MYO1E MYO5C MYO6 MYO7A MYO9A MYOM2 MYORG MYOZ3 MYSM1 NABP1 NADK2 NAGK NAGLU NALF1 NALF2
NAPB NAT9 NAXD NBAS NBEA NBEAL1 NBN NCALD NCAM2 NCAN NCBP1 NCKIPSD NCOA4 NCOA7 NCOR1 NDRG3 NDRG4 NDUFA5 NDUFA9 NDUFAF7 NDUFB6 NDUFS1 NDUFV2 NECAB1 NEDD1
NEDD4 NEGR1 NEIL2 NEK4 NELFA NELFE NELL2 NEMF NETO1 NETO2 NEXMIF NFASC NFE2L2 NFE2L3 NFKBIE NFKBIZ NFRKB NGF NHEJ1 NIF3L1 NIFK NIPA1 NIT2 NKAIN2 NKAP
NKRF NKX2-5 NLE1 NLGN1 NLK NLN NME7 NMNAT2 NNAT NOC3L NOD1 NOL11 NOL4 NOMO1 NONO NOS1AP NOS2 NOVA2 NPAS2 NPB NPRL3 NPTX1 NR1D1 NR1H2 NR2F1
NR4A3 NR6A1 NRAP NRARP NRBF2 NRCAM NRDE2 NRF1 NRG3 NRIP2 NRN1 NRP1 NRTN NRXN1 NRXN2 NRXN3 NSG2 NSL1 NSMAF NSMCE1 NSMCE2 NSUN2 NT5C2 NT5C3A NT5DC3
NTHL1 NTN4 NTRK2 NTRK3 NTSR2 NUAK1 NUAK2 NUB1 NUCB2 NUDT12 NUDT16 NUDT16L1 NUFIP1 NUP107 NUP35 NUP62CL NUP93 NUTM2A NWD1 NXT1 NYAP1 NYAP2 NYNRIN OBSCN OBSL1
ODR4 OGFRL1 OLFM1 OLFM2 OLIG1 OLIG2 OPA1 OPALIN OPCML OPRK1 OPRM1 OR10D3 OR1J2 ORC2 ORMDL1 ORMDL2 OSBPL11 OSBPL1A OSBPL2 OSBPL5 OSBPL6 OSBPL8 OSCP1 OSER1 OSMR
OTUB2 OTUD1 OTUD3 P2RX2 P2RX5 P2RX5-TAX1BP3 PAAF1 PABIR2 PACRGL PACSIN1 PAFAH2 PALS2 PAPSS1 PAQR6 PARD3 PARD3B PARL PARM1 PARP12 PARP4 PARP9 PARVA PAXIP1 PBRM1 PBX2
PBXIP1 PCCA PCCB PCDH11X PCDH18 PCDH19 PCDH8 PCDHA1 PCDHA10 PCDHA13 PCDHA2 PCDHA3 PCDHA4 PCDHA6 PCDHA7 PCDHA8 PCDHAC1 PCDHAC2 PCDHB14 PCDHB4 PCDHGA1 PCDHGA10 PCDHGA11 PCDHGA12 PCDHGA2
PCDHGA3 PCDHGA4 PCDHGA5 PCDHGA6 PCDHGA7 PCDHGA8 PCDHGA9 PCDHGB1 PCDHGB2 PCDHGB3 PCDHGB4 PCDHGB6 PCDHGB7 PCDHGC3 PCDHGC4 PCDHGC5 PCF11 PCID2 PCIF1 PCK1 PCNT PCSK1N PCSK9 PCYOX1 PDCD11
PDCD4 PDCD6 PDCL3 PDE10A PDE1A PDE1B PDE1C PDE2A PDE3A PDE4DIP PDE7B PDGFC PDGFRA PDLIM2 PDPN PDZD11 PDZD2 PDZRN3 PECAM1 PEG3 PELI1 PEPD PES1 PEX1 PEX2
PEX5L PFKP PGAP1 PGAP4 PGBD5 PGLS PGM1 PGM2L1 PGM3 PGR PHGDH PHKA2 PHKG2 PHLDB2 PI4K2B PI4KA PIAS3 PIEZO2 PIGK PIH1D1 PIK3C3 PIK3CA PIK3CG PIK3IP1 PIK3R4
PINK1 PIP4P2 PITPNC1 PITPNM2 PIWIL2 PJA2 PKIA PKNOX1 PKNOX2 PKP4 PLA2G6 PLA2R1 PLAA PLAT PLAUR PLBD1 PLBD2 PLCB1 PLCL1 PLCXD3 PLEKHA5 PLEKHG1 PLEKHG4 PLEKHM1 PLEKHM3
PLEKHO2 PLIN2 PLIN3 PLIN5 PLK3 PLOD2 PLP1 PLPPR1 PLPPR4 PLPPR5 PLTP PLVAP PLXNA3 PLXNA4 PM20D2 PMP22 PMPCB PNPT1 POF1B POLE4 POLR2B POLR2I POLR3B POLR3D POLR3K
POMGNT1 POMP PORCN POT1 POTEG POTEM POU3F2 POU6F2 PPFIA4 PPFIBP2 PPL PPP1CB PPP1R1B PPP1R21 PPP1R8 PPP1R9A PPP1R9B PPP2R3A PPP3CA PPP4R3A PPP4R3B PPP4R4 PPT1 PRAF2 PRDM2
PRDM6 PREB PRELID3B PRELP PREX1 PRICKLE1 PRICKLE2 PRIMA1 PRKACB PRKAR1B PRKCB PRKCI PRKRA PRLR PRMT7 PRMT9 PRNP PROK2 PROKR2 PRORP PROSER3 PRPF38B PRPF40A PRR15 PRR5
PRR5L PRRC2B PRRT2 PRRX1 PRSS12 PRUNE2 PRXL2A PSD PSD2 PSIP1 PSMA5 PSMB7 PSMC1 PSMC5 PSMD12 PSMD14 PSMD5 PTAFR PTCHD1 PTDSS2 PTEN PTGDS PTGIS PTGR2 PTK2
PTK6 PTOV1 PTP4A1 PTPN11 PTPN12 PTPN13 PTPN3 PTPN4 PTPN5 PTPRB PTPRD PTPRE PTPRM PTPRN PTPRN2 PTPRR PTPRZ1 PTX3 PWP1 PWWP3B PYCARD PYCR3 PYGM PYGO1 PYGO2
QDPR QPRT QTGAL QTMAN R3HDM1 RAB11FIP4 RAB1A RAB21 RAB22A RAB26 RAB30 RAB32 RAB3C RAB3GAP1 RAB40B RAB4B RAB5IF RAB6B RAB9A RAB9B RABAC1 RABEP1 RAC1 RAD50 RAD51C
RAD51D RADIL RAI2 RALGAPA1 RANBP17 RANBP2 RANGRF RAP1B RAPGEF2 RAPGEF4 RAPGEF6 RAPGEFL1 RARA RASAL1 RASAL2 RASD1 RASL11B RASSF1 RB1CC1 RBBP5 RBCK1 RBFOX1 RBKS RBM14-RBM4 RBM15
RBM27-POU4F3 RBM34 RBMS3 RCAN1 RCAN2 RCBTB1 RCC2 RCOR3 REC8 REEP1 REG3A REG3G RELN REPS2 RET RETREG1 REXO2 RFFL RFK RFTN2 RFX1 RFX3 RGPD1 RGPD2 RGPD5
RGPD6 RGS16 RGS19 RGS4 RGS7BP RHBDF2 RHEB RHOBTB1 RIC3 RILPL1 RILPL2 RIMKLA RIMS1 RIN2 RING1 RIOK1 RIOX1 RLF RMDN1 RMI1 RMND5B RNF10 RNF115 RNF128 RNF13
RNF139 RNF14 RNF141 RNF144A RNF145 RNF152 RNF181 RNF20 RNF228 RNF24 RNPEPL1 RO60 ROBO1 ROBO2 ROBO4 ROCK2 RPA3 RPAP3 RPGR RPL21 RPL22L1 RPL5 RPL7 RPP25L RPS10-NUDT3
RPS15A RPS28 RPS6KA6 RPS6KB2 RPSA RPUSD1 RRAD RRAGA RRAGB RRAS RRP8 RSPO2 RSRC2 RTKN RTN1 RTN2 RUFY3 RUNDC3B RUSC2 RYR2 RYR3 S100A2 S100PBP SACM1L SALL2
SALL4 SAMD12 SAMD4A SAMTOR SANBR SAP130 SART3 SATB1 SBF2 SCAPER SCARB2 SCG2 SCG3 SCG5 SCHIP1 SCLT1 SCML2 SCN1A SCN1B SCN3B SCN5A SCNN1A SCRN3 SDCCAG8 SDF2L1
SDHAF1 SDHAF4 SDHC SEC23B SEC24B SEC61A2 SEC61B SEC63 SECISBP2 SELENOF SELENOM SEMA3B SEMA3E SEMA4F SEMA5A SEMA5B SEMA6A SENP2 SENP3-EIF4A1 SENP6 SENP7 SEPSECS SEPT5-GP1BB SEPTIN4 SEPTIN5
SEPTIN7 SERPINA1 SERPINA3 SERPINB6 SERPINE1 SERPING1 SERPINI1 SERTAD3 SERTAD4 SEZ6 SFI1 SFMBT1 SFRP1 SFRP5 SFXN1 SGIP1 SGK1 SGK3 SGTB SH3BP1 SH3BP2 SH3D19 SH3GL2 SH3GL3 SH3TC1
SHC2 SHC3 SHH SHISA7 SHLD2 SHPRH SIAE SIGLEC10 SIGLEC15 SIM1 SIMC1 SIRAL2 SIRT1 SKA2 SKIDA1 SKIL SKP2 SLC10A7 SLC11A1 SLC12A2 SLC12A5 SLC12A7 SLC12A8 SLC13A5 SLC16A9
SLC19A1 SLC1A1 SLC1A3 SLC22A17 SLC22A4 SLC23A2 SLC24A2 SLC25A15 SLC25A16 SLC25A23 SLC25A37 SLC25A4 SLC25A40 SLC25A45 SLC25A6 SLC26A2 SLC27A2 SLC29A4 SLC2A13 SLC2A4 SLC2A8 SLC30A3 SLC30A4 SLC32A1 SLC33A1
SLC33A2 SLC34A1 SLC35A5 SLC35E3 SLC35E4 SLC37A2 SLC38A10 SLC38A3 SLC38A9 SLC40A1 SLC43A2 SLC43A3 SLC44A5 SLC45A3 SLC45A4 SLC46A1 SLC46A2 SLC4A11 SLC4A1AP SLC5A10 SLC5A11 SLC5A6 SLC6A1 SLC6A11 SLC6A15
SLC6A17 SLC6A6 SLC6A7 SLC7A11 SLC7A14 SLC7A3 SLC8A1 SLC8A2 SLC9A2 SLC9A7 SLC9B2 SLC9D1 SLF2 SLIT1 SLITRK2 SLITRK5 SLK SLPI SLTM SMAD1 SMARCA2 SMARCB1 SMARCC1 SMC3 SMC4
SMC6 SMCHD1 SMIM10L3 SMIM48 SMOC1 SMU1 SNCB SNF8 SNIP1 SNRPN SNTB1 SNURF SNW1 SNX10 SNX14 SNX6 SOCS4 SOD2 SORBS3 SORCS1 SORT1 SOSTDC1 SOX11 SOX3 SOX4
SOX5 SOX9 SP4 SP5 SPAG9 SPARCL1 SPATA2 SPATA20 SPECC1L-ADORA2A SPEF2 SPG11 SPHK1 SPIN2A SPIRE1 SPMIP6 SPOCK3 SPOPL SPRY2 SPRYD7 SPTBN4 SPTLC1 SPTSSA SPTSSB SQLE SQOR
SRC SRCIN1 SRGAP2 SRP19 SRP54 SRP9 SRPK1 SRPX SRRM3 SRRM4 SRSF3 SRSF5 SRSF7 SRXN1 SS18 ST13 ST18 ST3GAL4 ST6GALNAC2 ST6GALNAC5 ST8SIA3 ST8SIA6 STAM2 STAMBP STARD13
STAU2 STC1 STC2 STEAP3 STEEP1 STK3 STK31 STK33 STK39 STK4 STMN2 STON2 STRAP STRBP STRN3 STUM STX12 STX17 STXBP5L STYK1 STYX STYXL2 SUCLG2 SUCO SUGT1
SULF1 SULF2 SULT4A1 SUSD4 SUV39H2 SV2C SVEP1 SVIL SYN1 SYNDIG1 SYNJ2BP SYNM SYNPO2 SYNPR SYP SYS1-DBNDD2 SYT1 SYT11 SYT16 SYT9 SYTL2 TAC3 TACR1 TACSTD2 TAF10
TAF11 TAF12 TAF1B TAF9B TAFA1 TAFA4 TAGLN3 TAPT1 TARBP1 TARS1 TASL TAX1BP1 TBC1D1 TBC1D10A TBC1D19 TBC1D2 TBC1D22B TBC1D23 TBC1D2B TBC1D30 TBC1D32 TBCE TBX1 TCAF1 TCF4
TCF7L2 TCIRG1 TCTA TCTN2 TDP1 TDRD1 TDRD3 TEAD4 TENM1 TENM3 TET2 TEX10 TEX14 TF TFAP2E TFF2 TFR2 TGFB1I1 TGFBR3 TGS1 THAP7 THEM4 THOC1 THOC2 THOC5
THOC7 THRAP3 THSD8 THUMPD3 TIAM2 TIGD1 TIGD3 TIMCC TIMM23 TIMP3 TIPARP TIPE2 TIRAP TJP1 TKTL1 TLE1 TLE5 TLK2 TLL2 TLNRD1 TM4SF18 TMC7 TMCO1 TMCO6 TMEFF1
TMEM120A TMEM121B TMEM126A TMEM127 TMEM131L TMEM132B TMEM134 TMEM135 TMEM143 TMEM144 TMEM14A TMEM158 TMEM163 TMEM170B TMEM178A TMEM179 TMEM184C TMEM192 TMEM209 TMEM243 TMEM268 TMEM271 TMEM35B TMEM38A TMEM43
TMEM47 TMEM65 TMEM80 TMEM87B TMF1 TMOD3 TMT1B TMTC2 TMTC4 TMX2-CTNND1 TNFRSF11A TNFRSF11B TNFRSF13C TNFRSF1B TNKS2 TNR TNS3 TNXB TOGARAM1 TOLLIP TOMM34 TOMM70 TOP3B TOX3 TOX4
TP53BP1 TP53BP2 TP53INP2 TPP2 TPR TPRG1L TPTE TPTEP2-CSNK1E TRA2B TRABD TRABD2B TRAF1 TRAF2 TRAK1 TRAK2 TRANK1 TRAPPC11 TRAPPC13 TRAPPC2 TRAPPC2L TRAPPC5 TRAPPC9 TRERF1 TRHDE TRIB2
TRIM2 TRIM23 TRIM9 TRIP6 TRMT1L TRMT5 TRMT61A TRMT61B TRPC4 TRPC5 TRPM2 TRPM4 TSC22D1 TSEN34 TSG101 TSHZ1 TSHZ2 TSNAX TSPAN15 TSPAN9 TST TSTD2 TTBK1 TTC13 TTC21B
TTC27 TTC39A TTC39C TTC4 TTC9C TTL TTLL1 TTLL7 TTN TTR TUBA4A TUBG1 TUG1 TXNDC11 TXNDC15 TXNDC17 TXNL1 TXNRD1 TYRO3 TYSND1 TYW5 UACA UBA3 UBAP2L UBE2F
UBE2V1 UBE2V2 UBE3D UBL7 UBOX5 UBR2 UBXN4 UBXN6 UCHL1 UCHL5 UCKL1 UFSP1 UGDH ULK2 UNC13C UNC45A UNC45B UNC50 UNC5C UNC79 UNC80 UNK UNKL UPP2 URB1
URB2 URI1 USH1C USP12 USP13 USP2 USP20 USP25 USP3 USP30 USP32 USP37 USP48 USP53 USP54 USP7 USP9X USP9Y UST UTP14C UTP18 UTRN UVRAG UXT VAMP1
VAMP4 VAMP5 VAMP7 VAPA VASH2 VASP VAT1L VAV2 VDAC2 VDR VHL VIP VKORC1L1 VMP1 VPS11 VPS13A VPS13B VPS16 VPS33B VPS41 VPS4B VPS50 VPS9D1 VSTM2A VTCN1
VWA5A VWF WAS WASF1 WASHC2C WDFY1 WDFY3 WDR1 WDR11 WDR19 WDR31 WDR43 WDR44 WDR47 WDR73 WDR89 WIF1 WNT10B WNT2B WNT3 WNT3A WNT7A WNT7B WNT9A WRAP53
WRN WSB1 WSCD1 WTAP WWC2 WWOX XIRP1 XIRP2 XKR6 XPNPEP3 XPO4 XPO5 XRCC1 XRN1 XXYLT1 XYLT1 YEATS2 YEATS4 YWHAG YY1AP1 ZBED8 ZBTB11 ZBTB14 ZBTB16 ZBTB18
ZBTB4 ZBTB42 ZBTB46 ZBTB8A ZBTB9 ZC3H11A ZC3H14 ZC3H7A ZC3H8 ZC3HAV1L ZCCHC10 ZCCHC12 ZCCHC24 ZCCHC4 ZCCHC9 ZDHHC14 ZDHHC22 ZDHHC3 ZDHHC6 ZEB2 ZFAND2A ZFAND3 ZFAND5 ZFAND6 ZFAT
ZFP1 ZFP28 ZFP91-CNTF ZFYVE21 ZFYVE27 ZFYVE28 ZFYVE9 ZG16B ZHX1-C8orf76 ZHX2 ZHX3 ZKSCAN8 ZMAT4 ZMYM1 ZMYM4 ZMYM5 ZMYM6 ZMYND11 ZNF140 ZNF141 ZNF148 ZNF181 ZNF25 ZNF251 ZNF253
ZNF264 ZNF266 ZNF284 ZNF322 ZNF333 ZNF362 ZNF382 ZNF384 ZNF385D ZNF398 ZNF41 ZNF438 ZNF449 ZNF483 ZNF485 ZNF503 ZNF512B ZNF532 ZNF548 ZNF555 ZNF580 ZNF606 ZNF608 ZNF610 ZNF639
ZNF664 ZNF676 ZNF70 ZNF704 ZNF710 ZNF763 ZNF777 ZNF792 ZNF862 ZNF891 ZNF892 ZNRF1 ZPR1 ZSCAN20 ZSCAN22 ZYG11B ZZZ3

Targets supported by HITS-CLIP, Luciferase Reporter Assay, Microarrays, PAR-CLIP (1):
DICER1

Targets supported by HITS-CLIP, Luciferase Reporter Assay, Microarrays, PAR-CLIP, Western Blot (1):
GRN

Targets supported by HITS-CLIP, Luciferase Reporter Assay, Microarrays, Western Blot (1):
- BACE1 (beta-secretase 1)

Targets supported by HITS-CLIP, Luciferase Reporter Assay, PAR-CLIP (2):
NFIA, SNCG

Targets supported by HITS-CLIP, Luciferase Reporter Assay, Western Blot, qPCR (2):
- DAPK1 (death associated protein kinase 1)
- KLF4 (KLF transcription factor 4)

Targets supported by HITS-CLIP, Microarrays (173):
CABLES2 NUP85 TPRG1 COL14A1 NR1D2 TRMT2B SPRYD4 KIF11 POLQ CENPN AKAP6 TSPAN5 CENPW SCN3A TCTN3 ZWILCH BRIP1 C5 RAD51 PLD2 ORC3 NRGN CEP41 FOXP2 PDE3B
POLA1 NUP43 EXO5 C5orf34 SRR EPHA5 HMOX1 SFXN2 NPTXR TBC1D4 CENPK LRRC49 TADA2A MCTP1 FAAP100 TP63 FUZ KLHL4 HLF FAAP24 H1-3 ABCA5 GABRB2 AAAS B3GAT1
GUCY1B1 FAM111A DBF4B KNL1 FGD4 ARMC8 CLIP4 UBE2D4 PNMA2 PKP2 GTSE1 EME1 GIT2 COBLL1 GABRG2 FLOT2 SMC1A TTLL5 FANCD2 HJURP DCX BARD1 SH3BGRL2 CYP2S1 MED20
MAP3K3 GABRA1 ALAD TOR3A MPP7 GABRA2 LIN7A KDM4D EYA1 MKI67 SPRYD3 EZH2 RADX PPP1R13B RORB HIBADH MASTL PRKG1 PCLO TSPAN8 HIGD1A TUBGCP3 DSCC1 ESPL1 SLIT2
PBK VPS36 TC2N HSPA4L PDE7A RFWD3 CD36 TAFA2 NOVA1 CXXC5 TNS2 TOP3A TOX ZNF551 PPIP5K1 DEPTOR CDIN1 STAC FGFR2 CDC20 FOXJ2 CRELD2 OXCT1 STRA6 TYMS

microRNA: hsa-miR-107
